Organism: Danio rerio
Source: FishEnrichr library GO Biological Process GeneRIF
Set type: genes linked to the term through PubMed papers that mention both

Genes (10):
192346, cep83, galnt3, gbf1, myo5b, pi4k2b, rab10, rnf121, stx16, tapt1b

Set: Golgi to plasma membrane transport (GO:0006893)
